# transducin-mediated opsin signaling pathway

Organism: Macaca mulatta
Source: Gene Ontology annotations
Aspect: biological process
Evidence codes: IEA electronic annotation

A G protein-coupled receptor signaling pathway that starts with an opsin molecule being activated by a photon. Opsins include rhodopsin and others visual receptors bind heterotrimeric transducin G proteins upon activation. Activated transducin alpha-subunit activates cGMP phosphodiesterase, which breaks down cGMP. The decrease in cGMP concentration leads to closure of cGMP-gated (CNG) channels, blockage of Na+ influx, and hyperpolarization of photoreceptor plasma membrane, leading to transmission of signal through synapses. The signal is terminated by phosphorylation of the C-terminal tail of rhodopsin by rhodopsin kinase to allow arrestin to bind and block G protein binding. Typical examples are rhabdomeric photoreceptors in the eyes of deuterostomes.

Genes annotated directly: involved in, IEA (4):
- OPN1MW (opsin 1, medium wave sensitive)
- OPN1LW (opsin 1, long wave sensitive)
- PDE6C (phosphodiesterase 6C)
- GNAT2 (G protein subunit alpha transducin 2)

Identifier: GO:0141190
Synonyms: cGMP-mediated opsin signaling pathway; ciliary opsin-mediated signaling pathway; cyclic-GMP-mediated opsin signaling pathway; cyclic-nucleotide-mediated opsin signaling pathway; Gt-mediated opsin signaling pathway
Parent terms: is a G protein-coupled opsin signaling pathway
